Gene list: myl2
Organism: Homo sapiens
Source: Harmonizome dataset GeneRIF Biological Term Annotations
Set type: biological term
Association: gene-biological term associations from literature-supported statements describing functions of genes
Measurement: association by literature curation
myosin, light chain 2, regulatory, cardiac, slow. Thus gene encodes the regulatory light chain associated with cardiac myosin beta (or slow) heavy chain. Ca+ triggers the phosphorylation of regulatory light chain that in turn triggers contraction. Mutations in this gene are associated with mid-left ventricular chamber type hypertrophic cardiomyopathy. [provided by RefSeq, Jul 2008] (NCBI Entrez Gene Database, 4633)

Genes (5):
HECTD4, MYL2, MYL3, OAS1, TPM1
